# IRF2 (interferon regulatory factor 2)

Organism: Homo sapiens
Source: ChEA3 tissue library, brain
Content: genes co-expressed with the factor in samples of this tissue

Co-expressed genes (300):
CLCP2, SEPTIN7, RP5-874C20.8, DDX5, SMPDL3A, HSD3BP3, SNRPGP10, RP11-420K10.1, RP11-335E14.1, LGALS9C, PTGFRN, TFPI, REV3L, SNX14, RP4-592A1.4, PTPRZ1, FMO5, OR4E2, OR10AE1P, GU182353.1, RHOJ, BBS2, RP11-115A15.4, CRIP1P4, ETV5,
TTLL13, MPIG6B, SRSF6, MTCO1P7, CDK6, ARHGAP15, RP5-1116H23.1, MCTP2, NBPF10, LGALS9B, PARP15, STT3A, CHD9, CDC42BPA, PARP14, ZNF33B, IQCF3, RP11-131K17.1, PGAM1P13, SERPINB6, CAMK2D, C6orf62, OR2L2, SRGAP2C, FCF1P6,
HAT1, CLK4, PRKD1, OR2V2, AKAP19, SLC39A9, FAM111A, SKOR1, LPCAT2, CPNE3, ABCC9, RP11-219H23.2, DUSP6, PHC3, AKR1B15, N4BP2L2, HEATR5A, MARCKS, SHC4, CA12, MAML2, GAD1, NBPF14, ELOVL2, ADGRL4,
EYA4, CHRM5, LYPD2, SLC15A2, PCMTD2, SPMAP2, ENAH, RP11-749H20.3, RDH16, TRIM51DP, IL33, SLC35F4, RBPJ, SEC24A, LILRB4, RP3-415N12.1, DDAH1, MYO1E, AL031664.1, DBI, ZNF334, RAD17, ANKFN1, SLC2A5, ANKAR,
PHIP, KAT2B, PON2, APOL6, SLF2, CACNB2, SIAH1P1, SPRY1, RP11-475E11.2, TOR1AIP1, PARP9, SMURF2, SDCBP, RAB31, CAPZA2, MFSD8, C3orf70, TACR3, RPL18P10, MBNL1, PRKCH, SLC35F1, TMBIM6, MAP3K1, CALM2,
LDLRAD1, EIF4E, GAPT, HELB, ALDH9A1, RP11-697E2.10, TCF4, HTN3, MTCYBP15, ASTN2, TMCO4, MORF4L1, AL590762.10, ADAM28, LDHAL6CP, PATE4, MCOLN3, HTN1, ERVW-1, PDS5B, KRT76, PPP2R5E, RP11-236F9.2, RP11-152F13.10, SAR1B,
PABPC1L, PLPP3, ARF6, PMP22, APOL4, MIR9-1HG, CBX5, SLC52A1, ANKRD28, RP11-153M7.3, LAPTM4A, GALC, ANKRD10, SLC1A3, FNDC3B, PPP1R3C, ABCD3, TP53INP1, CNEP1R1, CCND2, HTRA4, OPHN1, ARHGAP29, PTPRC, AP002962.1,
HOPX, RIOK3P1, EXTL2, SIRPB1, AEBP2, PRKD3, APC, HNRNPCP10, ZNF780A, STMN1, FAS, SNTG1, ECI2, DMTF1, TCF12, SNX13, CCDC182, ANKIB1, CLK1, ARL6IP1, TTC3, DUXA, PPP1R12A, PTP4A2, POTEC,
ERBIN, MPP4, CSNK1A1, CCDC80, RNF217, SLC22A25, CD164, RP11-203I2.2, AC073415.2, CPQ, GTF2H2C_2, FABP7, MPL, WDR41, RP11-756A22.7, RP11-434I12.5, CR2, DCBLD2, SRGAP2B, INSL6, RP11-484L7.2, RP11-572P18.1, GTF2IP2, AL023806.1, SOX6,
WDFY2, PLOD2, PSMB8, HIGD1A, ITGB8, RP4-635E18.9, FRYL, SLC34A2, MT-CYB, RRM1, ATOSA, SGCE, ZFYVE16, RP11-18B3.3, IFI44, TBK1, IFI44L, ORC4, SRSF3, ZBTB20, MMADHC, HEG1, MIER3, KIF27, FAM171B,
RPAP2, RNF13, JAKMIP2, ACSM2A, BNIP3L, ETV1, REXO1L1P, SC5D, ABCA1, TIGD1, CMPK2, SLC35D2, PDCL3P6, ZNF433, GLIPR1, SLC35A5, STARD4, EDA2R, PDCL2, TRAPPC3L, INTS6P1, ZNF644, DTX3L, SSR1, ZNF28,
MMP16, RP11-126O22.10, DRC7, ADAM9, RFX7, RP11-57B24.2, RP11-176H8.1, JAM2, DERL2, KRR1, ASPA, SCRG1, ACBD3, DCUN1D1, TBC1D23, ATL3, ZNF669, DOK5, MYORG, CCDC172, ACSM2B, TYK2, ZNF133, CYSLTR1, NFIA
